Organism: Rattus norvegicus
Source: Alliance of Genome Resources disease annotations
Evidence codes: IEA electronic annotation

Associated genes (1):
- Lmod2 (leiomodin 2): implicated via orthology, IEA based on LMOD2 (Hsa)

Disease: dilated cardiomyopathy 2G
A dilated cardiomyopathy that is characterized by early-onset severe dilated cardiomyopathy that progresses rapidly to heart failure in the neonatal period without evidence of intervening hypertrophy and that has material basis in homozygous or compound heterozygous mutation in the LMOD2 gene on chromosome 7q31.
Identifier: DOID:0081163
Synonyms: CMD2G; LMOD2-RELATED CONDITION
Parent terms: is a autosomal recessive disease; is a dilated cardiomyopathy
